GO term: mRNA splicing, via endonucleolytic cleavage and ligation
Species: Bos taurus
Database: Gene Ontology annotations
Description: Splicing of mRNA substrates via recognition of the folded RNA structure that brings the 5' and 3' splice sites into proximity and cleavage of the RNA at both the 3' and 5' splice sites by an endonucleolytic mechanism, followed by ligation of the exons.
Identifier: GO:0070054
Parent terms: is a RNA splicing, via endonucleolytic cleavage and ligation; is a mRNA processing
Aspect: biological process
Evidence codes: IEA electronic annotation

Genes annotated directly (2):
- TSLIG1 (tRNA splicing ligase complex subunit 1): involved in, IEA
- ERN1 (endoplasmic reticulum to nucleus signaling 1): involved in, IEA
